Organism: Homo sapiens
Source: miEAA, GO Annotations indirect mature

microRNAs (289):
hsa-miR-6799-5p, hsa-miR-1296-3p, hsa-miR-6778-5p, hsa-miR-525-5p, hsa-miR-16-5p, hsa-miR-4529-5p, hsa-miR-4328, hsa-miR-5011-3p, hsa-miR-4723-3p, hsa-miR-6797-3p, hsa-miR-6849-3p, hsa-miR-4422, hsa-miR-214-5p, hsa-miR-500b-3p, hsa-miR-140-3p, hsa-miR-8085, hsa-miR-7110-3p, hsa-miR-889-5p, hsa-miR-6787-5p, hsa-miR-2355-5p, hsa-miR-3657, hsa-miR-144-5p, hsa-miR-2277-3p, hsa-miR-6508-3p, hsa-miR-663a,
hsa-miR-3182, hsa-miR-4319, hsa-miR-372-5p, hsa-miR-5094, hsa-miR-143-5p, hsa-miR-6779-5p, hsa-miR-588, hsa-miR-6766-5p, hsa-miR-874-3p, hsa-miR-4662a-5p, hsa-miR-6727-3p, hsa-miR-193b-5p, hsa-miR-342-3p, hsa-miR-6131, hsa-miR-3660, hsa-miR-4635, hsa-miR-4701-5p, hsa-miR-5189-5p, hsa-miR-1972, hsa-miR-6809-5p, hsa-miR-3190-5p, hsa-miR-211-3p, hsa-miR-652-3p, hsa-miR-6783-5p, hsa-miR-3667-3p,
hsa-miR-4697-3p, hsa-miR-520a-5p, hsa-miR-125a-5p, hsa-miR-148a-3p, hsa-miR-433-5p, hsa-miR-6780b-5p, hsa-miR-590-3p, hsa-miR-6791-5p, hsa-miR-4666b, hsa-miR-6780a-5p, hsa-miR-6832-5p, hsa-miR-3064-5p, hsa-miR-302c-5p, hsa-miR-6885-5p, hsa-miR-4794, hsa-miR-148b-3p, hsa-miR-2467-3p, hsa-miR-30d-3p, hsa-miR-335-3p, hsa-miR-551b-5p, hsa-miR-197-3p, hsa-miR-6773-3p, hsa-miR-103a-3p, hsa-miR-6089, hsa-miR-4669,
hsa-miR-583, hsa-miR-8052, hsa-miR-4640-5p, hsa-miR-198, hsa-miR-8485, hsa-miR-371b-5p, hsa-miR-24-3p, hsa-miR-553, hsa-miR-1299, hsa-miR-6800-3p, hsa-miR-149-3p, hsa-miR-6817-3p, hsa-miR-3689b-3p, hsa-miR-6130, hsa-miR-3651, hsa-miR-4645-5p, hsa-miR-6861-3p, hsa-miR-323a-3p, hsa-miR-3197, hsa-miR-4710, hsa-miR-3912-5p, hsa-miR-219b-3p, hsa-miR-4441, hsa-miR-6873-5p, hsa-miR-548s,
hsa-miR-6755-3p, hsa-miR-424-5p, hsa-miR-3199, hsa-miR-6515-3p, hsa-miR-5787, hsa-miR-6514-3p, hsa-miR-411-5p, hsa-miR-3153, hsa-miR-627-3p, hsa-miR-650, hsa-miR-4775, hsa-miR-520f-3p, hsa-miR-4787-5p, hsa-miR-6782-3p, hsa-miR-6843-3p, hsa-miR-4725-3p, hsa-miR-152-3p, hsa-miR-664a-5p, hsa-miR-6785-5p, hsa-miR-1248, hsa-miR-1288-3p, hsa-miR-4687-3p, hsa-miR-2054, hsa-miR-4728-5p, hsa-miR-1285-3p,
hsa-miR-124-3p, hsa-miR-6856-5p, hsa-miR-4286, hsa-miR-6739-5p, hsa-miR-3652, hsa-miR-3157-3p, hsa-miR-6077, hsa-miR-4481, hsa-miR-6868-3p, hsa-miR-1233-5p, hsa-miR-6838-5p, hsa-miR-6859-5p, hsa-miR-345-3p, hsa-miR-224-3p, hsa-miR-3686, hsa-miR-6733-5p, hsa-miR-4778-5p, hsa-miR-6879-3p, hsa-miR-522-3p, hsa-miR-4768-5p, hsa-miR-6504-5p, hsa-miR-6511a-5p, hsa-miR-6833-3p, hsa-miR-3187-3p, hsa-miR-4732-3p,
hsa-miR-484, hsa-miR-4518, hsa-miR-6873-3p, hsa-miR-498-5p, hsa-miR-3689a-3p, hsa-miR-141-5p, hsa-miR-1207-3p, hsa-miR-711, hsa-miR-4271, hsa-miR-194-3p, hsa-miR-513a-5p, hsa-miR-4723-5p, hsa-miR-3183, hsa-miR-4694-3p, hsa-miR-4282, hsa-miR-1277-5p, hsa-miR-548c-3p, hsa-miR-122-5p, hsa-miR-4487, hsa-miR-4745-5p, hsa-miR-149-5p, hsa-miR-2110, hsa-miR-1303, hsa-miR-6765-5p, hsa-miR-3689c,
hsa-miR-378a-5p, hsa-miR-6758-5p, hsa-miR-6127, hsa-miR-4779, hsa-miR-4448, hsa-miR-5189-3p, hsa-miR-6499-3p, hsa-miR-4253, hsa-miR-670-5p, hsa-miR-1236-3p, hsa-miR-25-5p, hsa-miR-4526, hsa-miR-1266-5p, hsa-miR-6793-3p, hsa-miR-491-5p, hsa-miR-6821-3p, hsa-miR-6825-5p, hsa-miR-6848-3p, hsa-miR-5584-5p, hsa-miR-1273h-5p, hsa-miR-5571-5p, hsa-miR-195-5p, hsa-miR-1976, hsa-miR-377-3p, hsa-miR-1908-5p,
hsa-miR-30e-3p, hsa-miR-15a-5p, hsa-miR-6754-5p, hsa-miR-4524b-3p, hsa-miR-4430, hsa-miR-6870-5p, hsa-miR-4650-5p, hsa-miR-4510, hsa-miR-125b-5p, hsa-miR-3149, hsa-miR-6129, hsa-miR-3612, hsa-miR-4721, hsa-miR-30b-3p, hsa-miR-3663-5p, hsa-miR-647, hsa-miR-7106-5p, hsa-miR-3187-5p, hsa-miR-3679-3p, hsa-miR-6860, hsa-miR-4505, hsa-miR-215-3p, hsa-miR-1237-3p, hsa-miR-7114-5p, hsa-miR-3125,
hsa-miR-6862-5p, hsa-miR-6883-5p, hsa-miR-335-5p, hsa-miR-5698, hsa-miR-7111-5p, hsa-miR-3135b, hsa-miR-6811-3p, hsa-miR-1827, hsa-miR-1910-3p, hsa-miR-7974, hsa-miR-107, hsa-miR-331-3p, hsa-miR-615-3p, hsa-miR-371a-5p, hsa-miR-4673, hsa-miR-4279, hsa-miR-3916, hsa-miR-6133, hsa-miR-6734-3p, hsa-miR-6805-5p, hsa-miR-939-3p, hsa-miR-15b-5p, hsa-miR-1226-5p, hsa-miR-4270, hsa-miR-1197,
hsa-miR-4722-3p, hsa-miR-4730, hsa-miR-373-5p, hsa-miR-4649-3p, hsa-miR-26b-5p, hsa-miR-6076, hsa-miR-4789-3p, hsa-miR-612, hsa-miR-302f, hsa-miR-454-3p, hsa-miR-4716-5p, hsa-miR-6722-5p, hsa-miR-7702, hsa-miR-6747-3p, hsa-miR-30a-3p, hsa-miR-483-5p, hsa-miR-497-5p, hsa-miR-302c-3p, hsa-miR-4435, hsa-miR-328-5p, hsa-miR-6721-5p, hsa-miR-3616-3p, hsa-miR-4726-5p, hsa-miR-488-3p, hsa-miR-3664-3p,
hsa-miR-504-3p, hsa-miR-5693, hsa-miR-7845-5p, hsa-miR-7153-3p, hsa-miR-660-5p, hsa-miR-6756-5p, hsa-miR-6769b-3p, hsa-miR-616-5p, hsa-miR-3937, hsa-miR-6842-3p, hsa-miR-4292, hsa-miR-7160-3p, hsa-miR-4738-5p, hsa-miR-6731-5p

microRNA set: peptide hormone processing (GO:0016486)
